# DCAMKL2

Organism: Homo sapiens
Source: Harmonizome dataset Kinase Library Serine Threonine Kinome Atlas
Set type: kinase
Association: substrate-kinase associations from high-thorughput phosphoproteomics data
Measurement: protein phosphorylation by PSPA

doublecortin-like kinase 2. This gene encodes a member of the protein kinase superfamily and the doublecortin family. The protein encoded by this gene contains two N-terminal doublecortin domains, which bind microtubules and regulate microtubule polymerization, a C-terminal serine/threonine protein kinase domain, which shows substantial homology to Ca2+/calmodulin-dependent protein kinase, and a serine/proline-rich domain in between the doublecortin and the protein kinase domains, which mediates multiple protein-protein interactions. The microtubule-polymerizing activity of the encoded protein is independent of its protein kinase activity. Mouse studies show that the DCX gene, another family member, and this gene share function in the establishment of hippocampal organization and that their absence results in a severe epileptic phenotype and lethality, as described in human patients with lissencephaly. Multiple alternatively spliced transcript variants have been identified. [provided by RefSeq, Sep 2010] (NCBI Entrez Gene Database, 166614)

Genes (100):
MINK1, DAPP1, RIPOR2, FRMD8, ZBTB44, RUNDC3A, CRACDL, RAB18, LYST, TP53RK, SON, CACNA1C, MACF1, RPL27A, MTCL1, LARP4B, RASSF1, TBC1D4, UBE2O, TUSC2, SGO1, USP13, MARCKSL1, ARHGEF17, TRIM17,
PPARGC1A, GRIPAP1, TNIK, PELI1, ADD3, ADD2, ADD1, DUSP9, DUSP7, PHF14, CEP170B, HID1, ARHGAP19, IGF1R, PRICKLE2, HEATR3, TOR4A, SACK1B, SUPT6H, PIGB, SHC1, RUNX2, RUNX3, TCF20, SUCLG1,
CAMKK1, APBB2, PFKP, PFKM, ATAD2, ZNF622, TBC1D10C, SPIRE1, SPIRE2, MAP3K11, RGS18, DST, ZFP90, BMPER, SYT6, RIN2, SLA, RAPGEF2, NHSL3, NUMBL, DOCK5, TRAK1, PPHLN1, CDCA2, MARCKS,
NFATC2IP, MAP4K1, MAP4K3, MAP4K2, MAP4K4, NUMB, ZFC3H1, GIT2, SUCO, GRM7, OSBPL10, PPP6R3, PPP1R12A, POU5F1, CLK2, CLK3, KIF4A, SF1, DDX39A, NOP56, KCNJ16, CEP170, KCNH2, PPP1R3G, DCLRE1C
